embryonic skeletal limb joint morphogenesis
Macaca mulatta, Gene Ontology annotations

The process, occurring in the embryo, in which the anatomical structures of a skeletal limb joint are generated and organized. A skeletal limb joint is the connecting structure between the bones of a limb.

Identifier: GO:0036023
Parent terms: is a limb joint morphogenesis; is a embryonic skeletal joint morphogenesis; part of embryonic limb morphogenesis
Aspect: biological process
Evidence codes: IEA electronic annotation

Genes annotated directly (2):
- OSR1 (odd-skipped related transcription factor 1): involved in, IEA
- CTNNB1 (catenin beta 1): involved in, IEA
